# protein co-translational transfer of dolichol-linked oligosaccharide

Organism: Canis lupus familiaris
Source: Gene Ontology annotations
Aspect: biological process
Evidence codes: IEA electronic annotation

A N-linked protein glycosylation process in which the preassembled dolichol-linked oligosaccharide precursor is transfered post-translationally to an asparagine residue within the motif Asn-X-Ser/Thr of the target protein. This is mediated by the OSTA complex.

Genes annotated directly (2):
- STT3B (STT3 oligosaccharyltransferase complex catalytic subunit B): involved in, IEA
- STT3A (STT3 oligosaccharyltransferase complex catalytic subunit A): involved in, IEA

Identifier: GO:0180058
Synonyms: protein cotranslational transfer of dolichol-linked oligosaccharide; protein N-linked glycosylation via asparagine, co-translational; protein N-linked glycosylation via asparagine, cotranslational
Parent terms: is a glycoprotein biosynthetic process; part of protein N-linked glycosylation
